Transcription factor: ZNF85 (zinc finger protein 85)
Species: Homo sapiens
Database: ChEA3, GTEx co-expression library
Content: the 300 genes whose expression follows the factor's most closely across GTEx samples

Co-expressed genes (300):
DBF4, ZNF829, KIF2C, SUV39H2, MFSD6L, ZNF433, PPP1R36, TMPO-AS1, LEKR1, GMPS, ZNF165, C11orf65, LRRIQ3, ANKEF1, NUP155, CCDC110, SWT1, FER1L5, SPATA3-AS1, RAD17, IPO5, DNAH14, TBL2, TSSK4, FAM217A,
CDKN3, PMFBP1, RNF32, TEX56P, WBP2NL, TULP2, UBE2U, EFCAB6, COIL, TPTE2, FAM186B, RGSL1, CENPU, FBXO43, MEX3C, CPA5, DDX20, SMG7-AS1, SUN3, EQTN, CCDC89, SPACA1, ACRBP, SPAG5, ZFAND4,
CALR3, CIMIP4, SPMIP4, RNF148, ADAM32, SPACA3, LRRC74A, ACTL10, NUTM1, PLCZ1, ACRV1, AXDND1, C16orf96, CNBD2, RIBC2, SPACA7, CCT8L2, TEKTL1, SLC9B1, OR2H1, NEK2, CCDC27, LYZL1, SUN5, FAM221B,
STPG3, C1orf56, SPATA31F1, LYZL4, LINC01304, GARIN5B, ZC3H11D, KLHL10, GOLGA2P9, ERVW-1, PPM1G, LYZL2, FTMT, FNDC11, PFN4, SPACA4, ACTRT2, ZNRF4, CCDC182, TSGA13, FBXO24, TBC1D28, CHCT1, DNAH8, PIH1D2,
TMCO2, ISG20L2, PRR22, BTG4, TEKT5, KDM4D, CCDC87, ACTL7B, CFAP97D1, C16orf90, ERICH2, DSCR9, KIF24, AGBL3, SAXO1, SPATA46, SPATA31G1, CAGE1, SOX30, CCT6B, TMEM270, FSCB, PRR30, ACTRT3, PSMG1,
NSUN4, ADAM29, PHACTR2-AS1, SPATA31D1, RSPH6A, TBATA, CCDC150, PABPC3, SPATA20, DAB1-AS1, AKAP3, LINC01539, DEUP1, IL13, SNX14, ACTL9, DNAJC5B, CCDC185, CENPS, SPA17, IGSF11-AS1, TSGA10, ZPBP, ADAD1, CIMIP2A,
FAM186A, CCDC7, IRGC, CASC16, TEX38, ODF2, PWRN2, DRICH1, ZC3H14, BANF2, ASB17, TEX51, G2E3, LINC02901, RGS22, SPMAP2, ALKBH3-AS1, TSKS, TSACC, UBQLN3, TBC1D21, LRRC36, PRSS54, LRRC18, FIMP1,
GTSF1L, RFPL3S, C12orf42, LINC00927, NT5C1B, TRIML1, AGBL5, LINC01676, PAPOLB, ACR, LINC01095, LCA5L, C9orf153, CCDC116, PBK, GTSF1, ROPN1B, RNF151, ETV2, SLCO6A1, CATSPERT, MARCHF10, PGK2, TCP11, TSBP1,
SHCBP1L, SPATA31D3, C9orf43, CSMD2-AS1, TXNDC2, SRRM2-AS1, CCDC54, C16orf95, CCDC70, YBX2, BOD1L2, CATSPERZ, UBL4B, SSMEM1, DDI1, LINC02583, SAXO5, RPL10L, PDCL2, RGPD4-DT, PRMT5-AS1, ST7-OT4, TPD52L3, GK2, C1orf185,
IQCF1, CSE1L-DT, TEKT3, MAEL, SEPTIN12, GARIN1B, IQCH, PCSK4, LARGE-AS1, CT62, HSF2BP, PROCA1, ALMS1, LDHC, ROPN1, DSCR8, DKKL1, TMEM210, MISFA, ACTL7A, PHF7, ERICH6, PPP1R2B, BRDT, CIBAR1P2,
CCDC83, LINC00635, ADAM30, RNF133, SPATA31D5P, MMEL1, ANKMY1, IZUMO2, CATSPER4, SPATA9, ADAM18, CCIN, IQCF3, CCDC196, LEMD1, GGN, IZUMO4, C4orf51, RBMXL2, SPATA31H1, SRRM5, SPATA33, C1orf167, MBD3L1, HSF5,
SAMD15, GOT1L1, CATSPERE, FANCD2OS, NUPR2, LRWD1, FBXO25, RNF138, LINC01471, CNTD1, KIF9, CRISP2, DRC10, CAPZA3, TMCO5A, SPATS1, TTLL8, RUVBL2, SPMIP5, SPATA19, NUP214, TTC29, DNAJB8, PRSS55, CCER1
